# autosomal recessive nonsyndromic deafness 98

Organism: Drosophila melanogaster
Source: Alliance of Genome Resources disease annotations
Evidence codes: IEA electronic annotation

An autosomal recessive nonsyndromic deafness that has material basis in mutation in the TSPEAR gene on chromosome 21q22.

Associated genes (1):
- clos (closca): implicated via orthology, IEA based on TSPEAR (Hsa)

Identifier: DOID:0110540
Synonyms: autosomal recessive deafness 98; autosomal recessive nonsyndromic hearing loss 98; DFNB98
Parent terms: is a autosomal recessive nonsyndromic deafness
